Organism: Homo sapiens
Source: CellMarker 2.0
Tissue: Bladder
Condition: Bladder Cancer

Marker genes (4):
- ALDH1A1 (aldehyde dehydrogenase 1 family member A1): review (PMID 32929335)
- CD44 (CD44 molecule (IN blood group)): review (PMID 32929335)
- KRT5 (keratin 5): review (PMID 32929335)
- RPSA (ribosomal protein SA): review (PMID 32929335)

Cell type: Stem cell, Bladder, Bladder Cancer
Cell Ontology: CL:0000034
Papers: Identification of glycogene-type and validation of ST3GAL58 as a biomarker predicts clinical outcome and cancer cell invasion in urinary bladder cancer. Theranostics 2020 (PMID 32929335)
